chromosome, centromeric region
Macaca mulatta, Gene Ontology annotations

The region of a chromosome that includes the centromeric DNA and associated proteins. In monocentric chromosomes, this region corresponds to a single area of the chromosome, whereas in holocentric chromosomes, it is evenly distributed along the chromosome.

Identifier: GO:0000775
Synonyms: centromere complex; chromosome, centric region
Parent terms: is a chromosomal region
Child terms with annotated genes: condensed chromosome, centromeric region (163); pericentric heterochromatin (36); chromosome, centromeric core domain (3)
Aspect: cellular component
Evidence codes: IBA biological aspect of ancestor; IEA electronic annotation

Genes annotated directly (2):
- CENPV (centromere protein V): located in, IEA | is active in, IEA
- MIS18A (MIS18 kinetochore protein A): located in, IEA | is active in, IBA

Genes annotated directly: located in, IEA (60):
CENPQ MIS12 FLYWCH1 SUV39H1 CTCF SKP1 ERCC6L2 SMC1B CENPB PPP2R1A CENPA SMC6 KIF2C SPC25 LUZP1 STAG3 CENPN PDS5B PPP2CB AURKB FMR1 CENPI NCAPD3 PLK1 CENPT
CENPW STAG1 STAG2 NOAZFP PKHD1 PDS5A DAXX ITGB3BP CENPU CENPL SGO1 SUV39H2 RAD21 NSMCE1 FBXO47 PPP2CA CENPP SMC3 CENPO SMC4 DNMT3A KAT7 WAPL CENPE INCENP
SGO2 ZW10 UVRAG CENPK RCC2 FIRRM SMC1A TOP2A HELLS PPP2R5D

Genes annotated directly: is active in, IBA | located in, IEA (6):
- CENPF (centromere protein F)
- OIP5 (Opa interacting protein 5)
- CDCA8 (cell division cycle associated 8)
- MIS18BP1 (MIS18 binding protein 1)
- HJURP (Holliday junction recognition protein)
- DSCC1 (DNA replication and sister chromatid cohesion 1)

Further genes annotated to more specific terms (156):
PPP1R12A, ZNF207, CEP192, DYNC1LI1, PLK2, CHMP4B, BOD1, G2E3, CENPM, ZNF618, SOX7, SS18L1, LOC114669849, CHAMP1, SKA2, DCTN6, H9H3J4, NUP98, BGLAP, DYNC1I1, EZH2, KNSTRN, PMF1, A0A1D5QZV0, CHMP2B,
TRAPPC12, UHRF2, CHMP4A, HNRNPU, MAD2L1, H2BC11, ORC2, SMARCA5, SNAI1, KAT8, ATRX, DNMT1, SUGT1, TEX14, CBX3, CSNK1A1L, NDEL1, SEPTIN7, DYNLL1, PSEN1, KDM4D, KDM4B, A0A5F8AM90, NCAPD2, AHCTF1,
DYNC1LI2, MAD1L1, TM9SF1, CHMP5, CHMP6, NUP43, SPAG5, LRWD1, ESCO2, CENPH, CSNK1A1, CDT1, LOC695847, SPOUT1, NDE1, DCTN1, FBXO28, ERCC6L, KAT5, CBX5, A0A5F8A6J7, DYNLT3, SEPTIN4, SIRT6, BUB3,
PLK3, BUB1, IKZF1, KNTC1, XPO1, ANAPC16, TTK, CHMP7, NUP85, DSN1, RANGAP1, SEH1L, CENPC, A0A1D5QK65, MACROH2A1, PRP4K, NUP133, CDC20, SYCP2L, ZWILCH, A0A5F8AB41, NUP107, CENPS, BAZ1B, SKA1,
ZNF512, LOC693699, NUF2, CHRAC1, CHMP2A, CLASP1, TPR, BIRC5, CKAP5, SPDL1, SYCP2, BUB1B, PAFAH1B1, H3-3B, PSEN2, CBX1, GTF2B, AURKA, MEAF6, APC, CFDP1, REC8, H3Y1, SKA3, CEBPB,
CCNB1, KMT5C, DCTN2, CHMP3, HSF1, NCAPG, RASSF2, NEK2, NDC80, SPC24, ZWINT, DCTN5, NUP37, ZNF276, BAZ1A, PPP1CC, SEC13, MTBP, PHF2, PHF6, NSL1, ACSL6, CLASP2, KDM4A, KIF18A,
PLK5, CHMP4C, TP53BP1, CHMP1B, KAT2B, KNL1
